PKA activation in glucagon signalling
Rattus norvegicus, Reactome, Enrichment Map gene sets

Identifier: R-RNO-164378.1
Note: members projected from human orthologs

Genes (6):
Prkaca, Prkacb, Prkar1a, Prkar1b, Prkar2a, Prkar2b
